NRBP1 (nuclear receptor binding protein 1)
Homo sapiens, KEA3, STRING library

Content: functional partners from STRING

Associated proteins (280):
A1BG-AS1, ACTN1, ADAT1, ADCY1, ADCY3, ADCY5, ADCY6, ADCY8, ALDOA, APC, ARFGAP2, ARFIP2, ARID1B, ASAH2B, B4GALT2, BANP, BPGM, C12orf43, CA10, CAMK1D, CAMTA2, CCDC121, CCNDBP1, CD2AP, CDC42,
CDC42BPB, CDC5L, CDK10, CDK11A, CDK11B, CDK5R1, CEBPG, CELSR2, CENPW, CEP250, CEP290, CEP63, CFL1, CFP, CHST3, CIMIP5, CLCN6, CLCN7, CLTA, CLTB, CNOT12, COPB2, COPS5, CUL2, CUL3,
CUL4A, CUL4B, CUL5, CYP2J2, DAXX, DCLK2, DEGS2, DGKE, DIO1, DISP3, DNA2, DND1, DNM2, DPEP1, DPEP3, DPF2, DPP3, DYRK1A, DYRK2, ECE1, EEF2KMT, EGFR, EIF2B4, EIF4G2, ELOA,
ELOB, ELOC, ELP2, EME2, ENC1, ERBB2, ERBB3, ERBB4, FAAH2, FAHD1, FAM117B, FAM184A, FGF19, FNDC4, FOXO4, FST, GAK, GAPDH, GCKR, GDAP1, GDF7, GGA1, GNB2, GOLGB1, GOPC,
GPN1, GPR3, GPR6, GTF3C2, HHIP, HIPK1, HIPK2, HIPK3, HOXC4, HRAS, HS3ST6, HSD17B8, HUNK, IFT172, IGFALS, INPP1, INPP4A, INSR, IYD, JUN, KIF3B, KRTCAP3, LAMA5, LANCL3, LAP3,
LDLRAD4, LGALS4, LIPG, LMO4, LRRFIP1, LRRK1, MAP2K2, MAP2K3, MAP3K2, MAP3K3, MAP3K9, MAP4K3, MAP4K4, MAP4K5, MAPK8IP3, MED1, MED21, MFAP5, MINK1, MKNK2, MLF1, MLF2, MPV17, MRPS34, MSRB1,
MYCBP2, MYO18A, MYO3A, MYO3B, NCAPD3, NIM1K, NME3, NR2C1, NR2C2, NRG1, NRG2, NRK, NSD3, NSMAF, NTAQ1, OLA1, OLFM4, OPTN, OS9, OTUB1, PAFAH2, PAIP1, PDE6A, PDE6C, PDE6D,
PDE6G, PDE8A, PHF21A, PHKB, PIK3C2B, PIK3C2G, PKDCC, PKP4, PLA2G12B, PLCH1, PLD5, PPIH, PPM1G, PPP1CA, PPP2R1A, PRKAG2, PRKD2, PSMD2, PTCH1, PTCH2, RAB3IP, RAC1, RAC2, RAC3, RAPGEF5,
RAPGEFL1, RASA2, RASA3, RERE, RHEB, RIBC2, RILPL2, RIOK3, RNF220, RNPEPL1, RPE, RPIA, RPL3L, RPL5, RPS6KA4, RPS6KA5, RRP12, RSF1, RSPO1, SALL1, SALL2, SALL3, SALL4, SF3B4, SH3D19,
SHC1, SHC2, SHC3, SHC4, SLC4A1AP, SMARCC2, SMARCD1, SMARCD2, SMARCD3, SMARCE1, SMG1, SNRK, SNX17, SNX31, SPATA31H1, SPTSSA, SPTSSB, STK3, STK4, SUPT7L, SYNJ2, TAFA5, TBC1D2B, TBCK, TFAP2A,
THADA, TLK2, TMEM130, TNIK, TOM1L1, TP53RK, TRIM24, TSC2, TSC22D1, TSC22D2, TSC22D3, TSC22D4, TSN, TSPYL1, TSPYL6, TSR2, TSSK6, TXK, UBR5, UFL1, UNK, USP5, VPS39, VPS52, YWHAB,
ZC3H8, ZNF384, ZNF512, ZNF513, ZNF678
